Organism: Macaca mulatta
Source: Gene Ontology annotations
Aspect: biological process
Evidence codes: IEA electronic annotation

Genes annotated directly (1):
- TAOK2 (TAO kinase 2): involved in, IEA

GO term: basal dendrite arborization
The process in which the anatomical structures of a dendritic tree are generated on the basal neuron side and organized into dendritic branches.
Identifier: GO:0150020
Parent terms: is a dendrite arborization; is a basal dendrite morphogenesis
